# rac1 cell motility signaling pathway

Organism: Homo sapiens
Source: Harmonizome dataset Biocarta Pathways
Set type: pathway
Association: protein-pathway associations from curated pathways
Measurement: association by literature curation

Genes (36):
ARAP1 ARAP2 ARFGAP1 ARFGAP3 ARFIP2 ARHGAP1 ARHGAP4 ARHGAP5 ARHGAP6 ARHGEF1 ARHGEF5 ASAP1 ASAP2 CACNA1A CADM1 CDK5 CDK5R1 CFL1 CHN1 LIMK1 MAP3K1 MYL2 MYLK NCF2 PAK1
PDGFRA PIK3CA PIK3R1 PLD1 PPP1R12B RAC1 RALBP1 RPS6KB1 TRIO VAV1 WASF1
